Transcription factor: CREB3L2 (cAMP responsive element binding protein 3 like 2)
Species: Homo sapiens
Database: ChEA3 tissue library, prostate
Content: genes co-expressed with the factor in samples of this tissue

Co-expressed genes (300):
ARID1B, SPDYE16, EP300, RREB1, DDX17, LPP, TNRC6B, ATXN7, RP11-188C12.2, TNS1, ATXN1, AFF1, BRAF, NHSL2, LDLRAD4, KMT2C, CFLAR, SETBP1, LRRC4, INO80D, HOOK3, HECTD4, C2CD3, MTMR3, UBN2,
KMT2A, PARD3B, MACF1, FBXL20, RP11-274B21.1, ABI2, ZHX2, KANSL1, SEC16A, AAK1, ZBTB20, CARINH, SMG1, SATB1, TET3, MRTFB, CREBBP, TMEM178B, TSHZ2, IGFBP5, RAB11FIP1P1, SORBS2, RORA, PPP1R12B, FARP1,
LRCH3, SYNE1, BLTP1, MECP2, PAPPA, SMG1P1, FAM120B, MPDZ, ZNF704, SMG1P3, AL136097.1, CDKL5, PHC3, SPDYE5, TET2, RBM33, POLR2J3, KLK4, KIF13B, ITPR2, RGPD5, SYTL4, ZNF587B, ATXN2, CSPG4P12,
ANO7, SYNPO2, CBLB, RBM47, GLB1L3, ZNF814, PCDHGA11, PARVA, ZKSCAN1, KMT2D, UTRN, ZNF532, SECISBP2, MAML2, PBX1, AKNA, IRGQ, EGR1, AUTS2, NPIPB4, GK5, WDR27, LRRC37A3, HIC1, OGT,
ZNF587, INSR, COL6A3, AC009060.1, CUX2, BBS5, SMAD4, CPED1, BMP2KL, AHNAK, PROB1, ZNF875, USF3, GARRE1, SMARCA2, HIPK2, PLAGL1, SMAD2, ZFP36, MAPK10, RNF213, MEIS1, PNPLA7, KDM4B, BOC,
GREB1, METTL21A, TCF4, VPS53, FAT4, HDAC4, SNED1, PREX2, GOLGB1, COL4A4, TRANK1, XBP1, ZZEF1, WDFY3, GPRASP1, ITGA1, SPDYE2, NT5DC3, TNRC6C, PHACTR2, SLC22A5, RASEF, TACC1, LRRTM2, REV3L,
CLMN, ASH1L, THADA, NR4A1, TSSC2, ALMS1, REPS2, COL4A3, GALNT17, SRRM2, ZNF264, DNHD1, KALRN, CRACR2A, NCOA6, DIP2A, ZNF841, CIITA, MBD5, AFDN, PHF21B, CACNA1C, DMD, DACH1, DIP2C-AS1,
MDM4, SORBS1, SYT7, ARID5B, RP11-10O17.1, TRIM56, SCAF8, CICP14, ATXN7L1, LRP1, PCDHGB7, PIGL, SMG6, UTY, SLC2A10, N4BP2L2, DPY19L2P2, SLMAP, PIEZO2, AC004813.1, DOP1B, PCSK7, SHPRH, ENOSF1, COG5,
MLLT6, ZNF562, ESR1, REL, ZBTB16, PTPRN2, SHANK2, PLA2R1, C15orf40, NOTCH2, ARL17B, CRISPLD2, SIPA1L3, IL1R1, COL14A1, BCL2, TCF7, GTF2IRD2, ZNF445, PDE5A, VPS13D, PALLD, SIK2, SPATA31G1, HLA-DQA1,
ZNF662, AC073333.1, SLC22A23, UBAP1L, RUFY3, NPNT, SH3D19, STAG3, SIM2, AASS, NFIC, FRMD4A, ZEB2, RP11-192H23.4, NIPBL, ZNF609, FOXP1, LENG8, SOS1, NSUN7, BNC2, DIO2, PTGIS, ATXN3, NKTR,
FAM241A, RFX3, AC017081.1, AC017081.3, TRPM4, FMN1, ZNF767P, SSBP2, SAMD4B, FBXO32, NIBAN1, GNE, PSMG4, TAB3, LARGE1, TVP23C, ZNF417, LATS1, CREBRF, CPLANE1, CCDC149, WTIP, APOL6, ADAM28, AGO3,
TACC2, NFIB, CFAP44, KMT2E, LRCH1, AKAP13, BAZ2B, PEAK1, AC004980.7, KLF3, SNRNP70, CGNL1, SLC45A3, GSAP, RAPGEF2, RP11-124L9.2, EGR3, SULF1, MAML3, PXYLP1, USP34, TNRC6A, CCDC125, PLEKHA5, INTS6
